Organism: Xenopus laevis
Source: Alliance of Genome Resources disease annotations
Evidence codes: IEA electronic annotation

Associated genes (2):
- sufu.L (SUFU negative regulator of hedgehog signaling L homeolog): implicated via orthology, IEA based on SUFU (Hsa)
- sufu.S (SUFU negative regulator of hedgehog signaling S homeolog): implicated via orthology, IEA based on SUFU (Hsa)

Disease: Joubert syndrome 32
A Joubert syndrome that has material basis in homozygous mutation in the SUFU gene on chromosome 10q24.
Identifier: DOID:0080278
Synonyms: JBTS32
Parent terms: is a Joubert syndrome
